Organism: Homo sapiens
Source: ChEA3 tissue library, ovary
Content: genes co-expressed with the factor in samples of this tissue

Co-expressed genes (300):
NLRC5 MNT HBA1 LIMD2 CD37 AKNA BCL11B MYO1G SLC22A20P TRBC1 NLRC3 PLVAP RAC2 CORO7 RASGRP2 TBC1D22A CACNA1H TAGAP TMC8 KMT2B CCL21 SH3BP1 ATP2A3 NLRP1 KLF2
FGFR3 RBM33 D2HGDH CARD11 TIFAB CORO1A CD22 LCP2 TBC1D10C TNFRSF4 MEF2C ARHGAP45 TIGIT ZAP70 CARMIL2 STAB1 PTK2B GGT5 PTPRCAP CD3E STX11 MOB3A IGHA1 KRI1 S1PR4
ITGAL HLA-H SEMA4D POM121 SEPTIN1 GAPDHS ACAP3 JAK3 MMP9 TRAC NRROS CSF2RB SETD1B CCDC32 AGAP2 REXO1 IRF8 NHSL2 SH2D3C JMJD7-PLA2G4B SASH3 DOCK8 GMIP POU2F2 BAZ2A
ARHGAP30 CSK ADGRG5 CTDP1 CCDC88B ITGB2 HHIPL1 FCMR RABEP2 CAMTA2 MIB2 SPN ST6GAL2 PREX1 PLCB2 MLXIP SEPTIN5 TRBC2 PF4 TYMP NOTCH1 PIK3CD CD79A WDFY4 CD27
FAM180B PRKD2 MICAL1 IL2RB RNH1 HDAC10 CBFA2T3 GALNT16 SIPA1 FERMT3 SCAMP4 MAFB TRAF1 FZR1 ACAP1 RASAL3 GRAP SDHAP2 DEF6 ZDHHC8 SCNN1D GSE1 SGSH NFATC2 ZNF446
ADCY7 PRKCB ARHGEF1 DGKA MEF2D H2BP1 PRF1 TENT5C LILRA4 HBB FMNL1 RP11-231C14.4 LDLRAD4 SARM1 SART1 VASH1 GTPBP1 NOS1 TNK2 MAU2 GGA2 CD7 TRABD LIMD1 CD68
SKIDA1 DOCK6 WFS1 RALGDS MAP4K1 ADCY4 NKD2 IL16 IKZF1 HLA-K SHANK3 ZNF75A ABTB1 RNF166 FBXL14 PCSK7 IGLL5 HLX NCOR2 STAT5A LRRC25 DLGAP3 CCDC88C TNFRSF25 CAMK4
SAFB2 SBF1 IGLV1-51 ENGASE KIAA0513 ADAMTS7 MAFK PLA2G6 ERICH1 MYO15B SLC25A45 MPEG1 TLE3 MED16 FBLN2 GRK2 TECPR1 EHD2 PPP1R9B IGHG2 RAPGEF1 EVI2B VEGFB NAPSB APBA3
CTB-133G6.1 GIGYF1 MYO9B FBRS TMPRSS13 ANKRD13D TRPM2 CTBP1 LZTR1 PCNX3 KLHL6 SLC37A2 ANAPC2 LTO1 IL21R NFATC1 FCGR2A HSPA7 RAD9A SDF2L1 TNFRSF13C LDOC1 PRICKLE4 NCKAP1L CD48
SEPTIN3 IGHG4 OBSCN TRIM41 ZFHX3 SYNPO2L ARHGAP9 TCIRG1 ADGRA2 TAF1C ZNF652 TYROBP MAGEA10 PNPLA6 HBZP1 IFFO1 CD4 CT45A7 CD79B AMIGO3 CCM2 TOM1 ANKDD1A RP11-1212A22.1 MINK1
CYTH4 CTIF GZMM GP1BA PRB1 CD99P1 DTX2P1 ICOSLG FOXN3 SMPD3 PTPRE KIF21B VWF GPR132 ZNF710 HCLS1 CCDC9 BAHCC1 DBNL P2RX5-TAX1BP3 GPR68 PIK3R6 AP2A2 AC027682.1 PPP1R12C
KXD1 RNASE10 SYNE1 APLNR CYBC1 SELPLG CHRNB1 MAPK9 FRMD4A ZBTB12BP CARNS1 GFI1 MICALL2 DLL4 XYLT1 DERL3 CD28 LILRB1 AP1M1 SNED1 DOK3 SH3TC1 LRRC74B ABCB5 SPECC1L-ADORA2A

Transcription factor: HIVEP3 (HIVEP zinc finger 3)
